Pit mucous cell, Stomach, Gastric Cancer
Homo sapiens, CellMarker 2.0

Papers: Mapping the genomic diaspora of gastric cancer. Nature reviews. Cancer 2021 (PMID 34702982) | Single-cell analysis of gastric pre-cancerous and cancer lesions reveals cell lineage diversity and intratumoral heterogeneity. NPJ precision oncology 2022 (PMID 35087207)
Tissue: Stomach
Condition: Gastric Cancer

Marker genes (4):
- MUC5AC (mucin 5AC, oligomeric mucus/gel-forming): experiment (PMID 35087207); review (PMID 34702982)
- GKN1 (gastrokine 1): experiment (PMID 35087207)
- GKN2 (gastrokine 2): experiment (PMID 35087207)
- TFF1 (trefoil factor 1): review (PMID 34702982)
